GABA-ergic synapse
Homo sapiens, Gene Ontology annotations

A synapse that uses GABA as a neurotransmitter. These synapses are typically inhibitory.

Identifier: GO:0098982
Parent terms: is a synapse
Child terms with annotated genes: symmetric, GABA-ergic, inhibitory synapse (4)
Aspect: cellular component
Evidence codes: IBA biological aspect of ancestor; IDA direct assay; IEA electronic annotation; IEP expression pattern; IMP mutant phenotype; ISS sequence or structural similarity; NAS non-traceable author statement

Genes annotated directly (20):
- ATP2B2 (ATPase plasma membrane Ca2+ transporting 2): is active in, IDA (part of brain) PMID:7929331; IMP (part of brain) PMID:7929331; NAS (part of brain) PMID:7929331 | located in, IEA
- ATP2B3 (ATPase plasma membrane Ca2+ transporting 3): is active in, IDA (part of brain) PMID:18029012; IMP (part of brain) PMID:18029012; NAS (part of brain) PMID:18029012 | located in, IEA
- CBLN4 (cerebellin 4 precursor): located in, ISS; IEA
- CLCN3 (Cl-/H+ antiporter 3): is active in, IDA (part of brain) PMID:11182090; IEP (part of brain) PMID:11182090; IMP (part of brain) PMID:11182090
- DISC1 (DISC1 scaffold protein): is active in, IDA (part of neocortex) PMID:16736468
- GLRB (glycine receptor beta): located in, IEA
- GPHN (gephyrin): located in, IEA
- IGSF9B (immunoglobulin superfamily member 9B): located in, IEA
- LRRTM1 (leucine rich repeat transmembrane neuronal 1): is active in, IDA (part of cerebral cortex) PMID:27565350; IMP (part of cerebral cortex) PMID:27565350
- LRRTM2 (leucine rich repeat transmembrane neuronal 2): is active in, IDA (part of cerebral cortex) PMID:27565350; IMP (part of cerebral cortex) PMID:27565350
- MDGA1 (MAM domain containing glycosylphosphatidylinositol anchor 1): is active in, IDA (part of hippocampal formation) PMID:28641112; IMP (part of hippocampal formation) PMID:28641112
- NLGN1 (neuroligin 1): located in, NAS PMID:16846852
- NLGN2 (neuroligin 2): is active in, IEA | located in, IEA
- NLGN4X (neuroligin 4 X-linked): is active in, IDA (part of cerebral cortex) PMID:31257103; IMP (part of cerebral cortex) PMID:31257103
- NRXN1 (neurexin 1): located in, NAS PMID:16846852
- NSF (N-ethylmaleimide sensitive factor, vesicle fusing ATPase): is active in, ISS
- SLC4A10 (solute carrier family 4 member 10): located in, ISS; IEA
- SLITRK1 (SLIT and NTRK like family member 1): is active in, IDA (part of hippocampal formation) PMID:23345436; IMP (part of hippocampal formation) PMID:23345436; IBA; IEA
- SLITRK2 (SLIT and NTRK like family member 2): is active in, IDA (part of hippocampal formation) PMID:23345436; IMP (part of hippocampal formation) PMID:23345436; IDA (part of hippocampal formation) PMID:27273464; IMP (part of hippocampal formation) PMID:27273464
- SLITRK3 (SLIT and NTRK like family member 3): is active in, IDA (part of hippocampal formation) PMID:23345436; IMP (part of hippocampal formation) PMID:23345436; IDA (part of cerebral cortex) PMID:27565350; IMP (part of cerebral cortex) PMID:27565350; 1 more | located in, IEA

Genes annotated directly: is active in, IBA; IEA (12):
- LRFN5 (leucine rich repeat and fibronectin type III domain containing 5)
- NXPH4 (neurexophilin 4)
- PTPRO (protein tyrosine phosphatase receptor type O)
- GABRB2 (gamma-aminobutyric acid type A receptor subunit beta2)
- GABRR1 (gamma-aminobutyric acid type A receptor subunit rho1)
- GABRB1 (gamma-aminobutyric acid type A receptor subunit beta1)
- GABRR2 (gamma-aminobutyric acid type A receptor subunit rho2)
- NXPH1 (neurexophilin 1)
- GABRR3 (gamma-aminobutyric acid type A receptor subunit rho3)
- GABRD (gamma-aminobutyric acid type A receptor subunit delta)
- BSN (bassoon presynaptic cytomatrix protein)
- GABRB3 (gamma-aminobutyric acid type A receptor subunit beta3)

Genes annotated directly: is active in, IEA (78):
ABHD6, ACAN, ADRA2A, AP3M2, ARFGEF2, BAIAP3, C1QBP, CACNA2D1, CACNA2D3, CALB1, CDH10, CNR1, CNRIP1, CNTN5, CNTNAP2, CNTNAP4, CSPG5, CTBP1, DAG1, DMD, DRD1, DRD2, EFNA5, ENAH, ERBB4,
FGF22, FGF7, FLOT1, FUS, GABARAP, GABBR1, GABRA1, GABRA2, GABRA3, GABRA4, GABRA5, GABRG2, GABRG3, GAD1, GAP43, GIT1, GLRA2, GNAO1, GRID1, GUCY1A1, INSYN1, IQSEC3, KCNC2, KCND2, KCND3,
KIF2A, KIF5C, LAMP5, LHFPL4, LPAR1, LRFN4, MKLN1, NPY, NPY5R, OPRM1, PCDH17, PIK3C3, PLCB1, PRAF2, SEMA4D, SEMA7A, SH3KBP1, SHROOM4, SLC32A1, SLC6A1, SLC6A11, SLC6A17, SLC6A6, SST, STRN4,
SV2A, TRPV1, ZDHHC5

Genes annotated directly: is active in, IBA (6):
- ARHGEF9 (Cdc42 guanine nucleotide exchange factor 9)
- GABRP (gamma-aminobutyric acid type A receptor subunit pi)
- GABRQ (gamma-aminobutyric acid type A receptor subunit theta)
- NXPH2 (neurexophilin 2)
- NXPH3 (neurexophilin 3)
- PCLO (piccolo presynaptic cytomatrix protein)

Complexes and other annotated entities (1):
- NLGN1(-SSA-SSB) - NRXN1-beta(-SS4) complex: located in, NAS PMID:16846852

Further genes annotated to more specific terms (2):
NLGN4Y, NLGN3
